Gene list: phosphoprotein phosphatase activity (GO:0004721)
Species: Drosophila melanogaster
Database: FlyEnrichr library GO Molecular Function 2018
Set type: genes annotated to a Gene Ontology molecular function

Genes (90):
CG42327, primo-1, PpN58A, Argp, PpD6, Ptpmeg2, ttm2, Phlpp, puc, Mtmr6, primo-2, PpY-55A, mtm, CanA-14F, Ppm1, Lar, CG8584, Pten, Mkp, CG32488, stg, CG7378, Pp2B-14D, CG11597, Ptp99A,
Pgam5-2, Dd, rdgC, Pp1alpha-96A, twe, CG15739, PRL-1, Ptpmeg, CanA1, fig, Mkp3, Ptp4E, Pgam5, CG15035, Ptp52F, CG14297, Pdp, CG5567, Pp1-Y1, PTP-ER, CG17746, CG10376, CG10417, CG3632, hzg,
Cdc14, ssh, CG17598, mRNA-cap, IA-2, CG5577, Pp1-87B, CG12078, Pp1-Y2, PpV, Pp2A-29B, Nil, CG15528, CG11291, Ublcp1, flw, CG10089, Ptp61F, Pp4-19C, CG7115, MKP-4, alph, ttm50, eya, mts,
PTPMT1, tws, Pp1-13C, CG13197, CG2680, Ptp10D, Pp2C1, PpD5, Sur-8, PpD3, ttm3, CG10352, csw, CG12091, CG32487
